# interaction with host

Organism: Homo sapiens
Source: Harmonizome dataset GO Biological Process Annotations 2015
Set type: biological process

An interaction between two organisms living together in more or less intimate association. The term host is used for the larger (macro) of the two members of a symbiosis; the various forms of symbiosis include parasitism, commensalism and mutualism. (Gene Ontology, GO_0051701)

Genes (114):
ACE2, ALB, ANPEP, ATG7, ATP6V0A1, ATP6V0A2, ATP6V0A4, ATP6V0B, ATP6V0C, ATP6V0D1, ATP6V0D2, ATP6V0E1, ATP6V0E2, ATP6V1A, ATP6V1B1, ATP6V1B2, ATP6V1C1, ATP6V1C2, ATP6V1D, ATP6V1E1, ATP6V1E2, ATP6V1F, ATP6V1G1, ATP6V1G2, ATP6V1G3,
ATP6V1H, AXL, BAD, BCL2L1, BCL2L11, C9, CAMP, CCR5, CD209, CD4, CD55, CD81, CLEC4M, CLEC5A, CPSF4, CXADR, CXCR4, CYBA, CYBB, DAG1, DERL1, DPP4, DYNLT1, EIF2AK2, EPS15,
GAS6, GRK2, GUCY1A1, GYPA, HAVCR1, HIPK2, HYAL2, ICAM1, IFIT1, INSR, ITCH, ITGA2, ITGAV, ITGB1, ITGB3, ITGB6, ITGB7, KPNA3, LTF, NCF1, NCF2, NCF4, NECTIN1, NEDD4, NOS1,
NOS2, NOS3, NPC1, NTRK3, NUP153, PABPN1, PPIA, PVR, RRAGA, RXRA, SERPINB3, SERPINB9, SIVA1, SLC11A1, SLC1A5, SLC20A2, SLC25A6, SLC52A1, SLC52A2, SMAD3, TAP1, TAP2, TCIRG1, TCP1, TGFB1,
TLR2, TNFRSF14, TNIP1, TUSC2, TYMS, UVRAG, VAMP8, VAPB, VPS16, VPS18, WWP1, WWP2, XPR1, ZNF639

Link: http://amigo.geneontology.org/amigo/term/GO:0051701
